microRNA set: KLF10
Species: Homo sapiens
Database: miEAA, NPInter mature

microRNAs (82):
hsa-miR-520f-3p hsa-miR-590-3p hsa-miR-522-3p hsa-miR-526a-5p hsa-miR-499a-3p hsa-miR-195-3p hsa-miR-10b-3p hsa-miR-518f-3p hsa-miR-629-3p hsa-miR-579-3p hsa-miR-1257 hsa-miR-618 hsa-miR-3151-5p hsa-miR-197-3p hsa-miR-148b-3p hsa-miR-548t-5p hsa-miR-539-5p hsa-miR-1305 hsa-miR-4297 hsa-miR-520g-3p hsa-miR-369-3p hsa-miR-130a-3p hsa-miR-2116-3p hsa-miR-654-3p hsa-miR-498-5p
hsa-miR-142-3p hsa-miR-889-3p hsa-miR-200c-3p hsa-miR-518e-3p hsa-miR-380-3p hsa-miR-614 hsa-miR-425-3p hsa-miR-33a-3p hsa-miR-452-3p hsa-miR-623 hsa-miR-302b-3p hsa-miR-517-5p hsa-miR-4329 hsa-miR-655-3p hsa-miR-519a-3p hsa-miR-211-5p hsa-miR-519c-3p hsa-miR-4263 hsa-miR-149-3p hsa-miR-6866-3p hsa-miR-101-3p hsa-miR-376a-5p hsa-miR-136-3p hsa-miR-1237-3p hsa-miR-576-3p
hsa-miR-200b-3p hsa-miR-204-5p hsa-miR-1208 hsa-miR-2053 hsa-miR-1248 hsa-miR-548n hsa-miR-548m hsa-miR-378a-5p hsa-miR-519b-3p hsa-miR-16-2-3p hsa-miR-1825 hsa-miR-345-5p hsa-miR-466 hsa-miR-3185 hsa-miR-2054 hsa-miR-186-3p hsa-miR-338-3p hsa-miR-523-3p hsa-miR-103a-2-5p hsa-miR-518d-3p hsa-miR-188-3p hsa-miR-374c-5p hsa-miR-3133 hsa-miR-520c-3p hsa-miR-3190-5p
hsa-miR-1251-5p hsa-miR-340-3p hsa-miR-642a-5p hsa-miR-4287 hsa-miR-520h hsa-miR-4307 hsa-miR-429
